GO term: RNA surveillance
Species: Mus musculus
Database: Gene Ontology annotations
Description: A process that identifies and degrades defective or aberrant RNAs.
Identifier: GO:0071025
Synonyms: aberrant RNA catabolic process; RNA quality control
Parent terms: is a RNA catabolic process
Child terms with annotated genes: cytoplasmic RNA surveillance (2); nuclear RNA surveillance (41); tRNA surveillance (8)
Aspect: biological process
Evidence codes: IEA electronic annotation; ISO sequence orthology; ISS sequence or structural similarity

Genes annotated directly (2):
- Gtpbp1 (GTP binding protein 1): involved in, ISS; IEA; ISO
- Pelo (pelota mRNA surveillance and ribosome rescue factor): involved in, IEA

Further genes annotated to more specific terms (44):
Ints15 Ints14 Dis3 Exosc4 Ints8 Dxo Ints12 Ints6 Ints4 Zc3h4 Ints2 Ints13 Ppp2r1a Exosc9 Myef2 Ints9 Ints10 Rexo2 Wdr82 Exosc3 Ints1 Exosc2 Ints7 Supv3l1 Zcchc7
Exosc7 Ppp2ca Armc5 Ints5 Trnt1 Hnrnpm Cul3 Exosc10 Exosc8 Exosc5 Exosc6 Rbx1 Xrn1 Swt1 Cdk7 Magohb Ints11 Magoh Ints3
